Organism: Mus musculus
Source: miEAA, NPInter mature

microRNAs (3):
mmu-miR-299b-3p, mmu-miR-590-5p, mmu-miR-299a-5p

microRNA set: BC026590
